GO term: vestibulocochlear nerve formation
Species: Macaca mulatta
Database: Gene Ontology annotations
Description: The process that gives rise to the vestibulocochlear nerve. This process pertains to the initial formation of a structure from unspecified parts. This sensory nerve innervates the membranous labyrinth of the inner ear. The vestibular branch innervates the vestibular apparatus that senses head position changes relative to gravity. The auditory branch innervates the cochlear duct, which is connected to the three bony ossicles which transduce sound waves into fluid movement in the cochlea.
Identifier: GO:0021650
Parent terms: is a cranial nerve formation; part of vestibulocochlear nerve morphogenesis
Aspect: biological process
Evidence codes: IEA electronic annotation

Genes annotated directly (3):
- ATP8B1 (ATPase phospholipid transporting 8B1): involved in, IEA
- NEUROG1 (neurogenin 1): involved in, IEA
- TIFAB (TIFA inhibitor): involved in, IEA
